Organism: Mus musculus
Source: Gene Ontology annotations
Aspect: biological process
Evidence codes: IMP mutant phenotype

Genes annotated directly (2):
- Fzd5 (frizzled class receptor 5): acts upstream of or within, IMP PMID:23610556
- Dnajb6 (DnaJ heat shock protein family (Hsp40) member B6): acts upstream of or within, IMP (results in acquisition of features of trophoblast cell) PMID:21972064

GO term: syncytiotrophoblast cell differentiation involved in labyrinthine layer development
The process in which a chorionic trophoblast cell acquires specialized features of a syncytiotrophoblast of the labyrinthine layer of the placenta.
Identifier: GO:0060715
Parent terms: is a cell differentiation involved in embryonic placenta development; part of labyrinthine layer development
